Organism: Homo sapiens
Source: Enrichr library PFOCR Pathways 2023
Set type: genes read from a pathway figure of a published paper
Resource: https://pfocr.wikipathways.org/

Genes (10):
- CDH5 (cadherin 5)
- EGFR (epidermal growth factor receptor)
- ICAM1 (intercellular adhesion molecule 1)
- PLG (plasminogen)
- SMAD1 (SMAD family member 1)
- SMAD2 (SMAD family member 2)
- SMAD3 (SMAD family member 3)
- SMAD5 (SMAD family member 5)
- TGFBR1 (transforming growth factor beta receptor 1)
- VLDLR (very low density lipoprotein receptor)

Gene list: PMC6743980 F2
Study: PMC6743980
